Gene set: errfi1
Organism: Homo sapiens
Source: Harmonizome dataset GeneRIF Biological Term Annotations
Set type: biological term
Association: gene-biological term associations from literature-supported statements describing functions of genes
Measurement: association by literature curation
ERBB receptor feedback inhibitor 1. ERRFI1 is a cytoplasmic protein whose expression is upregulated with cell growth (Wick et al., 1995 [PubMed 7641805]). It shares significant homology with the protein product of rat gene-33, which is induced during cell stress and mediates cell signaling (Makkinje et al., 2000 [PubMed 10749885]; Fiorentino et al., 2000 [PubMed 11003669]).[supplied by OMIM, Mar 2008] (NCBI Entrez Gene Database, 54206)

Genes (2):
ERRFI1, TACC3
